Organism: Homo sapiens
Source: ChEA3, Enrichr query co-occurrence library
Content: the 300 genes that most often appear with the factor in gene lists submitted for enrichment analysis

Co-occurring genes (298):
HHAT, CHD6, PXDN, TINAGL1, PITRM1, OSER1, CACNA1E, SOX9, DDR2, PLXNA2, HOOK1, KIF26B, CACNA1A, TNS3, ZNF608, GLI2, NR5A2, HOOK2, KCNMA1, NCOR2, PTP4A3, BHLHE40, ESRRG, TBX3, DLEC1,
LRIG1, PDE4DIP, CDH19, GRIK3, SHANK2, RGS18, ADGRL2, FGFR1, HMCN1, FMN2, LPAR1, ERRFI1, PROX1, NFIA, LHFPL3, CSMD1, OPCML, RYR2, PBX1, CD34, OBSCN, FMO4, AJAP1, INAVA, CELSR1,
PLPP3, SLC6A2, NR2F2, IGFBP3, DNAH5, ARHGAP42, LOXL2, CAMTA1, CASZ1, PTPRU, FGFR2, ZFHX3, SALL1, DUSP29, XYLT1, PCDHGA5, EGFR, TNR, CENPF, COL16A1, PTPRF, LAMC2, MELTF, TRIB1, ATP2B4,
CREB3L1, VSIG2, MAF, SIPA1L2, PLPPR3, AGAP1, KCNK2, EHF, PITX2, DLGAP2, NAV1, USH2A, MRTFA, LHX8, SEMA6A, GDF15, NFASC, LRRN2, PLA2G4A, DUSP10, PAX7, PODXL, GRIK5, NTRK2, FGF1,
DHX15, NCKAP5, LMX1A, LRP1B, CDH4, NR4A2, EDN2, SORBS2, SFRP1, CTDSP2, COLGALT2, COL9A2, NKAIN1, RGMA, MAN1C1, PDE4B, SLC35F3, ALK, THBS2, NES, FAM78B, CACHD1, DSCAML1, PIK3R1, EGR1,
JARID2, IRF2BP2, NTM, ZFP36L1, KLF6, MSX2, GRID1, SORCS3, RGS7, PTPN14, PTGS2, PRDM16, TENM2, BCL11A, DKK1, CNIH3, LHX9, KIAA1217, DLX2, TBX15, PTBP2, RUNX3, ADGRL3, BMPER, STC2,
NPRL3, TRPS1, RUNX1, SULF2, SOX5, TENM4, CDH13, ZIC1, FLRT2, PAPPA2, CAPN2, ID3, RHOU, DPYSL2, NRXN3, ABLIM1, TFAP2C, KIF14, LAMB3, PLXDC2, HIVEP3, FOXD2, CREB5, GRIN2B, SIM1,
HAS2, EPHA3, EFNA5, NEURL1, CD82, NEGR1, NFIB, RAP1GAP, ARHGEF16, STARD13, CADPS2, CNTN1, PAEP, LAPTM5, PLD5, LRRC4C, GATA3, ST6GALNAC5, SDK1, ADRA2C, FAT3, DDIT4, RIMS2, LRATD2, EPHB3,
SLC2A1, KCNH1, MECOM, SLC44A5, TCERG1L, CADM1, CYRIA, EXT1, ROBO1, NRXN1, COL6A3, ENAH, NCOA3, TLR5, LMX1B, BMP7, POLR1B, ADGRL4, PHGDH, PRKCZ, PADI2, GALNTL6, CDC7, MICAL2, ESR1,
EBF1, CD180, SIX3, LCOR, SATB2, NELL2, CRB1, COL5A1, DAB2IP, PRDM2, DMRTA2, PCDH7, INSC, SMAD6, ANKS1B, VCAN, ZMIZ1, ZHX2, SMIM29, MYOF, CNTNAP5, TFAP2B, ARL4C, HS6ST1, TNS1,
MMP16, TOX, SLIT2, TMEM132D, NAV2, SOX11, FGF12, CDC42EP3, IL6R, TP73, EPHA4, TGFB2, FHL2, PRRX1, ZEB2, DPYD, DHRS3, DPP6, SEMA3C, DYSF, IRX5, SLC7A5, ANK3, ARID5B, TRIB2,
ZNF678, EPHA2, GREM2, KIF21B, ATF3, OLFM1, KCNMB3, TENT5C, FGGY, DMBX1, KLF4, NPTX2, FAT1, PSD3, PDE4D, CHRM3, PFKP, KLF5, GRHL2, SHISA9, CPOX, SIX2, PAX2

Transcription factor: ZNF648 (zinc finger protein 648)
